# vascular system

Organism: Mus musculus
Source: Alliance of Genome Resources curated wild-type expression
Aspect: anatomical structure
Further genes annotated only to more specific terms: 1876

Genes expressed here (548):
- 1700088E04Rik: (TS28, knock-in reporter) PMID:24194600
- 4933427D14Rik: (TS28, knock-in reporter) PMID:24194600
- A4galt: (TS28, knock-in reporter) PMID:24194600
- Abca3: (TS28, knock-in reporter) PMID:24194600
- Acadm: (TS28, knock-in reporter) PMID:24194600
- Acsm2: (TS28, knock-in reporter) PMID:24194600
- Acta2: (TS15, immunohistochemistry) PMID:16829511
- Acvrl1: (TS15, RNA in situ) PMID:14580334
- Adar: (TS28, knock-in reporter) PMID:24194600
- Adck2: (TS28, knock-in reporter) PMID:24194600
- Adipor1: (TS28, knock-in reporter) PMID:24194600
- Adipor2: (TS28, knock-in reporter) PMID:24194600
- Adora2b: (TS28, knock-in reporter) PMID:24194600
- Agpat1: (TS28, knock-in reporter) PMID:24194600
- Ahnak: (TS28, knock-in reporter) PMID:24194600
- AI837181: (TS28, knock-in reporter) PMID:24194600
- Aldoa: (TS28, knock-in reporter) PMID:24194600
- Alg2 (ALG2 alpha-1,3/1,6-mannosyltransferase): (TS28, knock-in reporter) PMID:24194600
- Ampd2: (TS28, knock-in reporter) PMID:24194600
- Angptl4 (angiopoietin-like 4): (TS28, knock-in reporter) PMID:24194600
- Ankib1: (TS28, knock-in reporter) PMID:24194600
- Ap1ar: (TS28, knock-in reporter) PMID:24194600
- Ap1g1: (TS28, knock-in reporter) PMID:24194600
- Ap3s2: (TS28, knock-in reporter) PMID:24194600
- Ap4e1: (TS28, knock-in reporter) PMID:24194600
- Aph1a: (TS28, knock-in reporter) PMID:24194600
- Aptx: (TS28, knock-in reporter) PMID:24194600
- Aqp1: (TS28, knock-in reporter) PMID:24194600
- Arf1: (TS28, knock-in reporter) PMID:24194600
- Arhgef10: (TS28, knock-in reporter) PMID:24194600
- Arhgef11: (TS28, knock-in reporter) PMID:24194600
- Arpc5l: (TS28, knock-in reporter) PMID:24194600
- Asb8: (TS28, knock-in reporter) PMID:24194600
- Atf2: (TS28, knock-in reporter) PMID:24194600
- Atf3: (TS28, knock-in reporter) PMID:24194600
- Atg13: (TS28, knock-in reporter) PMID:24194600
- Atg3: (TS28, knock-in reporter) PMID:24194600
- Atl2 (atlastin GTPase 2): (TS28, knock-in reporter) PMID:24194600
- Atn1: (TS28, knock-in reporter) PMID:24194600
- Atp2a2: (TS28, knock-in reporter) PMID:24194600
- Atp5mk: (TS28, knock-in reporter) PMID:24194600
- Atp5po: (TS28, knock-in reporter) PMID:24194600
- Atrip: (TS28, knock-in reporter) PMID:24194600
- Bach1: (TS28, knock-in reporter) PMID:24194600
- Bag3: (TS28, knock-in reporter) PMID:24194600
- Bbs10: (TS28, knock-in reporter) PMID:24194600
- Bbs4: (TS28, knock-in reporter) PMID:24194600
- Bcl7b: (TS28, knock-in reporter) PMID:24194600
- Bgn (biglycan): (TS13, RNA in situ) PMID:12799472
- Bhlhe40: (TS28, knock-in reporter) PMID:24194600
- Bltp1: (TS28, knock-in reporter) PMID:24194600
- Boc: (TS28, knock-in reporter) PMID:24194600
- Bola1: (TS28, knock-in reporter) PMID:24194600
- Borcs6: (TS28, knock-in reporter) PMID:24194600
- Btbd3: (TS28, knock-in reporter) PMID:24194600
- Bzw2 (basic leucine zipper and W2 domains 2): (TS28, knock-in reporter) PMID:24194600
- C1qtnf2: (TS28, knock-in reporter) PMID:24194600
- C1qtnf5: (TS28, knock-in reporter) PMID:24194600
- Cab39l: (TS28, knock-in reporter) PMID:24194600
- Cabp1: (TS28, knock-in reporter) PMID:24194600
- Camk1: (TS28, knock-in reporter) PMID:24194600
- Casq2: (TS28, knock-in reporter) PMID:24194600
- Casz1: (TS28, knock-in reporter) PMID:24194600
- Ccdc28a: (TS28, knock-in reporter) PMID:24194600
- Ccnt2: (TS28, knock-in reporter) PMID:24194600
- Cdc14a: (TS28, knock-in reporter) PMID:24194600
- Cdc34: (TS28, knock-in reporter) PMID:24194600
- Cdc42: (TS28, knock-in reporter) PMID:24194600
- Cdca5: (TS28, knock-in reporter) PMID:24194600
- Cep164: (TS28, knock-in reporter) PMID:24194600
- Cers5: (TS28, knock-in reporter) PMID:24194600
- Chd4: (TS28, knock-in reporter) PMID:24194600
- Chic2: (TS28, knock-in reporter) PMID:24194600
- Chmp4c: (TS28, knock-in reporter) PMID:24194600
- Chn1: (TS28, knock-in reporter) PMID:24194600
- Cib1: (TS28, knock-in reporter) PMID:24194600
- Cimip6: (TS28, knock-in reporter) PMID:24194600
- Ckap4: (TS28, knock-in reporter) PMID:24194600
- Clcc1: (TS28, knock-in reporter) PMID:24194600
- Cldn12: (TS28, knock-in reporter) PMID:24194600
- Clpx: (TS28, knock-in reporter) PMID:24194600
- Cmtr2: (TS28, knock-in reporter) PMID:24194600
- Cnbp: (TS28, knock-in reporter) PMID:24194600
- Cnppd1: (TS28, knock-in reporter) PMID:24194600
- Col18a1: (TS28, knock-in reporter) PMID:24194600
- Col1a2: (TS28, knock-in reporter) PMID:24194600
- Col4a5: (TS28, knock-in reporter) PMID:24194600
- Commd9 (COMM domain containing 9): (TS28, knock-in reporter) PMID:24194600
- Comt: (TS28, knock-in reporter) PMID:24194600
- Coq2: (TS28, knock-in reporter) PMID:24194600
- Coq8b: (TS28, knock-in reporter) PMID:24194600
- Cr1l: (TS28, knock-in reporter) PMID:24194600
- Crispld2: (TS28, knock-in reporter) PMID:24194600
- Cspg4: (TS28, knock-in reporter) PMID:24194600
- Cst3: (TS28, knock-in reporter) PMID:24194600
- Ctdsp1: (TS28, knock-in reporter) PMID:24194600
- Cul4a: (TS28, knock-in reporter) PMID:24194600
- Cyb5d2: (TS28, knock-in reporter) PMID:24194600
- Cyb5r3: (TS28, knock-in reporter) PMID:24194600
- Cyp26b1: (TS13, RNA in situ) PMID:35364055
- Cyp2e1: (TS28, knock-in reporter) PMID:24194600
- Cyp2u1: (TS28, knock-in reporter) PMID:24194600
- Daam1: (TS28, knock-in reporter) PMID:24194600
- Daam2: (TS28, knock-in reporter) PMID:24194600
- Dbn1: (TS28, knock-in reporter) PMID:24194600
- Dbr1: (TS28, knock-in reporter) PMID:24194600
- Dcaf10 (DDB1 and CUL4 associated factor 10): (TS28, knock-in reporter) PMID:24194600
- Dcps: (TS28, knock-in reporter) PMID:24194600
- Ddx1: (TS28, knock-in reporter) PMID:24194600
- Dhx29: (TS28, knock-in reporter) PMID:24194600
- Dhx30: (TS28, knock-in reporter) PMID:24194600
- Dicer1: (TS28, knock-in reporter) PMID:24194600
- Dmac2l: (TS28, knock-in reporter) PMID:24194600
- Dmap1: (TS28, knock-in reporter) PMID:24194600
- Dnaja1: (TS28, knock-in reporter) PMID:24194600
- Dnajc14: (TS28, knock-in reporter) PMID:24194600
- Dnajc16: (TS28, knock-in reporter) PMID:24194600
- Dnajc7: (TS28, knock-in reporter) PMID:24194600
- Dnajc9 (DnaJ heat shock protein family (Hsp40) member C9): (TS28, knock-in reporter) PMID:24194600
- Dnttip1: (TS28, knock-in reporter) PMID:24194600
- Dpm2: (TS28, knock-in reporter) PMID:24194600
- Dse: (TS28, knock-in reporter) PMID:24194600
- Dst: (TS28, knock-in reporter) PMID:24194600
- Ecm1: (TS28, knock-in reporter) PMID:24194600
- Ednra: (TS28, knock-in reporter) PMID:24194600
- Eef1akmt2: (TS28, knock-in reporter) PMID:24194600
- Eif1ad (eukaryotic translation initiation factor 1A domain containing): (TS28, knock-in reporter) PMID:24194600
- Eif1b: (TS28, knock-in reporter) PMID:24194600
- Eif4h: (TS28, knock-in reporter) PMID:24194600
- Elavl1: (TS28, knock-in reporter) PMID:24194600
- Elk1: (TS28, knock-in reporter) PMID:24194600
- Elof1: (TS28, knock-in reporter) PMID:24194600
- Emc10: (TS28, knock-in reporter) PMID:24194600
- Emc8: (TS28, knock-in reporter) PMID:24194600
- Emcn: (TS13, immunohistochemistry) PMID:28501476; (TS13, immunohistochemistry) PMID:26396195; 3 more
- Emg1: (TS28, knock-in reporter) PMID:24194600
- Enpp5: (TS28, knock-in reporter) PMID:24194600
- Ep400: (TS28, knock-in reporter) PMID:24194600
- Epas1 (endothelial PAS domain protein 1): (TS17, RNA in situ) PMID:9113979; (TS15, RNA in situ) PMID:9113979; 2 more
- Epb41: (TS28, knock-in reporter) PMID:24194600
- Epb41l1: (TS28, knock-in reporter) PMID:24194600
- Epb41l4b: (TS28, knock-in reporter) PMID:24194600
- Esrra: (TS28, knock-in reporter) PMID:24194600
- Ethe1: (TS28, knock-in reporter) PMID:24194600
- Fam120b: (TS28, knock-in reporter) PMID:24194600
- Fam217b: (TS28, knock-in reporter) PMID:24194600
- Fastkd5: (TS28, knock-in reporter) PMID:24194600
- Fbxo11 (F-box protein 11): (TS28, knock-in reporter) PMID:24194600
- Fbxo30: (TS28, knock-in reporter) PMID:24194600
- Fdxacb1: (TS28, knock-in reporter) PMID:24194600
- Fgf2: (TS28, knock-in reporter) PMID:24194600
- Fgf7: (TS28, knock-in reporter) PMID:24194600
- Fitm2: (TS28, knock-in reporter) PMID:24194600
- Flt1 (FMS-like tyrosine kinase 1): (TS15, RNA in situ) PMID:9113979; (TS13, knock-in reporter) PMID:26396195
- Fmnl3: (TS28, knock-in reporter) PMID:24194600
- Foxc2: (TS21, immunohistochemistry) PMID:24361262
- Foxo1: (TS15, knock-in reporter) PMID:28615069; (TS28, knock-in reporter) PMID:24194600
- Foxo3: (TS28, knock-in reporter) PMID:24194600
- Foxp1 (forkhead box P1): (TS28, knock-in reporter) PMID:24194600
- Frmd4b: (TS28, knock-in reporter) PMID:24194600
- Frs2: (TS28, knock-in reporter) PMID:24194600
- Fstl1: (TS28, knock-in reporter) PMID:24194600
- Furin: (TS28, knock-in reporter) PMID:24194600
- Fzd3: (TS28, knock-in reporter) PMID:24194600
- Gabarapl2: (TS28, knock-in reporter) PMID:24194600
- Gfod1: (TS28, knock-in reporter) PMID:24194600
- Gfod2 (glucose-fructose oxidoreductase domain containing 2): (TS28, knock-in reporter) PMID:24194600
- Gfpt1: (TS28, knock-in reporter) PMID:24194600
- Gimap6: (TS28, knock-in reporter) PMID:24194600
- Gimap8: (TS28, knock-in reporter) PMID:24194600
- Gja4: (TS15, RNA in situ) PMID:9285645
- Gja5: (TS15, RNA in situ) PMID:9285645
- Glp1r: (TS28, knock-in reporter) PMID:24194600
- Gna11: (TS28, knock-in reporter) PMID:24194600
- Gnao1: (TS28, knock-in reporter) PMID:24194600
- Golga3: (TS28, knock-in reporter) PMID:24194600
- Gosr2: (TS28, knock-in reporter) PMID:24194600
- Gpr137b: (TS28, knock-in reporter) PMID:24194600
- Gtf2e2 (general transcription factor II E, polypeptide 2 (beta subunit)): (TS28, knock-in reporter) PMID:24194600
- Gtpbp10: (TS28, knock-in reporter) PMID:24194600
- Hdac10: (TS28, knock-in reporter) PMID:24194600
- Heg1: (TS28, knock-in reporter) PMID:24194600
- Hemgn: (TS28, knock-in reporter) PMID:24194600
- Heyl: (TS28, knock-in reporter) PMID:24194600
- Hibadh: (TS28, knock-in reporter) PMID:24194600
- Hif1a: (TS15, RNA in situ) PMID:9113979; (TS17, RNA in situ) PMID:9113979
- Hmbs: (TS28, knock-in reporter) PMID:24194600
- Hmgn2: (TS28, knock-in reporter) PMID:24194600
- Hnrnpc: (TS28, knock-in reporter) PMID:24194600
- Hsf1: (TS28, knock-in reporter) PMID:24194600
- Hsf2: (TS28, knock-in reporter) PMID:24194600
- Hspb2: (TS28, knock-in reporter) PMID:24194600
- Idh2: (TS28, knock-in reporter) PMID:24194600
- Ift43: (TS28, knock-in reporter) PMID:24194600
- Ift74: (TS28, knock-in reporter) PMID:24194600
- Igf2r: (TS15, knock-in reporter) PMID:9076684; (TS13, knock-in reporter) PMID:9076684
- Igfbp7: (TS28, knock-in reporter) PMID:24194600
- Il6st: (TS28, knock-in reporter) PMID:24194600
- Ilk: (TS28, knock-in reporter) PMID:24194600
- Ing2: (TS28, knock-in reporter) PMID:24194600
- Ints10: (TS28, knock-in reporter) PMID:24194600
- Ints12: (TS28, knock-in reporter) PMID:24194600
- Ipo8: (TS28, knock-in reporter) PMID:24194600
- Ipp: (TS28, knock-in reporter) PMID:24194600
- Irak2: (TS28, knock-in reporter) PMID:24194600
- Isca1: (TS28, knock-in reporter) PMID:24194600
- Itch: (TS28, knock-in reporter) PMID:24194600
- Itga8 (integrin alpha 8): (TS28, knock-in reporter) PMID:24194600
- Itgb8 (integrin beta 8): (TS28, knock-in reporter) PMID:24194600
- Jag2: (TS28, knock-in reporter) PMID:24194600
- Jam2: (TS28, knock-in reporter) PMID:24194600
- Junb: (TS28, knock-in reporter) PMID:24194600
- Jup: (TS28, knock-in reporter) PMID:24194600
- Katnb1: (TS28, knock-in reporter) PMID:24194600
- Kcnb1: (TS28, knock-in reporter) PMID:24194600
- Kcnj11: (TS28, knock-in reporter) PMID:24194600
- Kdr: (TS13, knock-in reporter) PMID:16829511; (TS15, RNA in situ) PMID:9113979; 1 more
- Kif1b: (TS28, knock-in reporter) PMID:24194600
- Kif26b: (TS28, knock-in reporter) PMID:24194600
- Kif3c: (TS28, knock-in reporter) PMID:24194600
- Klf7: (TS28, knock-in reporter) PMID:24194600
- Klhdc2 (kelch domain containing 2): (TS28, knock-in reporter) PMID:24194600
- Klhdc7a: (TS28, knock-in reporter) PMID:24194600
- Lama5 (laminin, alpha 5): (TS28, knock-in reporter) PMID:24194600
- Leprotl1: (TS28, knock-in reporter) PMID:24194600
- Lifr (LIF receptor alpha): (TS28, knock-in reporter) PMID:24194600
- Limch1: (TS28, knock-in reporter) PMID:24194600
- Llgl2: (TS28, knock-in reporter) PMID:24194600
- Lpar1: (TS28, knock-in reporter) PMID:24194600
- Lpar4: (TS28, knock-in reporter) PMID:24194600
- Lpcat1: (TS28, knock-in reporter) PMID:24194600
- Lpp: (TS28, knock-in reporter) PMID:24194600
- Lrch1: (TS28, knock-in reporter) PMID:24194600
- Lrp1: (TS28, knock-in reporter) PMID:24194600
- Lrrc49: (TS28, knock-in reporter) PMID:24194600
- Lrrc8a: (TS28, knock-in reporter) PMID:24194600
- Lrrk1: (TS28, knock-in reporter) PMID:24194600
- Macir: (TS28, knock-in reporter) PMID:24194600
- Map3k7: (TS28, knock-in reporter) PMID:24194600
- Mapk7: (TS15, RNA in situ) PMID:12093914
- Mapkbp1: (TS28, knock-in reporter) PMID:24194600
- Mars2: (TS28, knock-in reporter) PMID:24194600
- Mast3 (microtubule associated serine/threonine kinase 3): (TS28, knock-in reporter) PMID:24194600
- Mboat7: (TS28, knock-in reporter) PMID:24194600
- Mcrs1: (TS28, knock-in reporter) PMID:24194600
- Mdp1: (TS28, knock-in reporter) PMID:24194600
- Med11: (TS28, knock-in reporter) PMID:24194600
- Mettl16: (TS28, knock-in reporter) PMID:24194600
- Mfsd8 (major facilitator superfamily domain containing 8): (TS28, knock-in reporter) PMID:24194600
- Mlh1: (TS28, knock-in reporter) PMID:24194600
- Mlx: (TS28, knock-in reporter) PMID:24194600
- Mmgt2: (TS28, knock-in reporter) PMID:24194600
- Mmp15: (TS28, knock-in reporter) PMID:24194600
- Mob2: (TS28, knock-in reporter) PMID:24194600
- Mpp2: (TS28, knock-in reporter) PMID:24194600
- Mrm3: (TS28, knock-in reporter) PMID:24194600
- Mrpl18: (TS28, knock-in reporter) PMID:24194600
- Mrpl22 (mitochondrial ribosomal protein L22): (TS28, knock-in reporter) PMID:24194600
- Mrpl47: (TS28, knock-in reporter) PMID:24194600
- Mrpl51: (TS28, knock-in reporter) PMID:24194600
- Mrpl58: (TS28, knock-in reporter) PMID:24194600
- Mrps18c: (TS28, knock-in reporter) PMID:24194600
- Mrps25: (TS28, knock-in reporter) PMID:24194600
- Msn: (TS28, knock-in reporter) PMID:24194600
- Msx1: (TS28, knock-in reporter) PMID:24194600
- Mtch2: (TS28, knock-in reporter) PMID:24194600
- Mtf1 (metal response element binding transcription factor 1): (TS28, knock-in reporter) PMID:24194600
- Mtmr3: (TS28, knock-in reporter) PMID:24194600
- Mustn1: (TS28, knock-in reporter) PMID:24194600
- Nbr1 (NBR1, autophagy cargo receptor): (TS28, knock-in reporter) PMID:24194600
- Ncbp3: (TS28, knock-in reporter) PMID:24194600
- Ncoa3: (TS28, knock-in reporter) PMID:24194600
- Ndufv1: (TS28, knock-in reporter) PMID:24194600
- Nedd4: (TS28, knock-in reporter) PMID:24194600
- Nek7: (TS28, knock-in reporter) PMID:24194600
- Nemf: (TS28, knock-in reporter) PMID:24194600
- Nfat5: (TS28, knock-in reporter) PMID:24194600
- Nisch: (TS28, knock-in reporter) PMID:24194600
- Nmrk2: (TS28, knock-in reporter) PMID:24194600
- Nop10: (TS28, knock-in reporter) PMID:24194600
- Notch1: (TS28, knock-in reporter) PMID:24194600
- Nptn: (TS28, knock-in reporter) PMID:24194600
- Nras: (TS28, knock-in reporter) PMID:24194600
- Nrbp2: (TS28, knock-in reporter) PMID:24194600
- Nsd3 (nuclear receptor binding SET domain protein 3): (TS28, knock-in reporter) PMID:24194600
- Nsf: (TS28, knock-in reporter) PMID:24194600
- Nsun5: (TS28, knock-in reporter) PMID:24194600
- Ntaq1: (TS28, knock-in reporter) PMID:24194600
- Ntn4: (TS28, knock-in reporter) PMID:24194600
- Nub1: (TS28, knock-in reporter) PMID:24194600
- Nup37: (TS28, knock-in reporter) PMID:24194600
- Nup62: (TS28, knock-in reporter) PMID:24194600
- Nxn: (TS28, knock-in reporter) PMID:24194600
- Odc1: (TS28, knock-in reporter) PMID:24194600
- Ogn (osteoglycin): (TS28, knock-in reporter) PMID:24194600
- Otud4 (OTU domain containing 4): (TS28, knock-in reporter) PMID:24194600
- Otud6b: (TS28, knock-in reporter) PMID:24194600
- P2rx4: (TS28, knock-in reporter) PMID:24194600
- Pank3: (TS28, knock-in reporter) PMID:24194600
- Pard3: (TS28, knock-in reporter) PMID:24194600
- Pard6a: (TS28, knock-in reporter) PMID:24194600
- Parg: (TS28, knock-in reporter) PMID:24194600
- Parp16: (TS28, knock-in reporter) PMID:24194600
- Parp8: (TS28, knock-in reporter) PMID:24194600
- Pawr (pro-apoptotic WT1 regulator): (TS28, knock-in reporter) PMID:24194600
- Pcdh9: (TS28, knock-in reporter) PMID:24194600
- Pcgf1: (TS28, knock-in reporter) PMID:24194600
- Pcnx3: (TS28, knock-in reporter) PMID:24194600
- Pcp4l1: (TS28, knock-in reporter) PMID:24194600
- Pcsk5: (TS28, knock-in reporter) PMID:24194600
- Pde4dip: (TS28, knock-in reporter) PMID:24194600
- Pdgfrb: (TS28, knock-in reporter) PMID:24194600
- Pdzd8: (TS28, knock-in reporter) PMID:24194600
- Pecam1: (TS13, immunohistochemistry) PMID:28501476; (TS17, immunohistochemistry) PMID:28501476; 6 more
- Pes1: (TS28, knock-in reporter) PMID:24194600
- Pfdn6: (TS28, knock-in reporter) PMID:24194600
- Phka2: (TS28, knock-in reporter) PMID:24194600
- Phkg2: (TS28, knock-in reporter) PMID:24194600
- Pibf1: (TS28, knock-in reporter) PMID:24194600
- Pigq: (TS28, knock-in reporter) PMID:24194600
- Pink1: (TS28, knock-in reporter) PMID:24194600
- Pip4k2c: (TS28, knock-in reporter) PMID:24194600
- Pip5k1c: (TS28, knock-in reporter) PMID:24194600
- Pkd1: (TS28, knock-in reporter) PMID:24194600
- Pkn1 (protein kinase N1): (TS28, knock-in reporter) PMID:24194600
- Pkn3: (TS28, knock-in reporter) PMID:24194600
- Pkp4: (TS28, knock-in reporter) PMID:24194600
- Plac9: (TS28, knock-in reporter) PMID:24194600
- Plekha3: (TS28, knock-in reporter) PMID:24194600
- Plpp3 (phospholipid phosphatase 3): (TS28, knock-in reporter) PMID:24194600
- Plvap: (TS15, immunohistochemistry) PMID:33188776
- Pmepa1: (TS28, knock-in reporter) PMID:24194600
- Podxl: (TS15, immunohistochemistry) PMID:15701716
- Pold2: (TS28, knock-in reporter) PMID:24194600
- Pom121: (TS28, knock-in reporter) PMID:24194600
- Pon2 (paraoxonase 2): (TS28, knock-in reporter) PMID:24194600
- Postn (periostin, osteoblast specific factor): (TS28, knock-in reporter) PMID:24194600
- Ppp1r26 (protein phosphatase 1, regulatory subunit 26): (TS28, knock-in reporter) PMID:24194600
- Ppp1r35: (TS28, knock-in reporter) PMID:24194600
- Ppp1r9b: (TS28, knock-in reporter) PMID:24194600
- Ppp2cb: (TS28, knock-in reporter) PMID:24194600
- Ppp6r2: (TS28, knock-in reporter) PMID:24194600
- Ppt2: (TS28, knock-in reporter) PMID:24194600
- Pptc7: (TS28, knock-in reporter) PMID:24194600
- Prkaa2 (protein kinase, AMP-activated, alpha 2 catalytic subunit): (TS28, knock-in reporter) PMID:24194600
- Prkab1: (TS28, knock-in reporter) PMID:24194600
- Prkab2 (protein kinase, AMP-activated, beta 2 non-catalytic subunit): (TS28, knock-in reporter) PMID:24194600
- Prkcsh: (TS28, knock-in reporter) PMID:24194600
- Prkg1: (TS28, knock-in reporter) PMID:24194600
- Prox1: (TS21, immunohistochemistry) PMID:24361262
- Prpf6 (pre-mRNA splicing factor 6): (TS28, knock-in reporter) PMID:24194600
- Psen1: (TS28, knock-in reporter) PMID:24194600
- Pskh1: (TS28, knock-in reporter) PMID:24194600
- Psmc6: (TS28, knock-in reporter) PMID:24194600
- Ptcd3: (TS28, knock-in reporter) PMID:24194600
- Ptch2: (TS28, knock-in reporter) PMID:24194600
- Ptms: (TS28, knock-in reporter) PMID:24194600
- Ptpn14: (TS28, knock-in reporter) PMID:24194600
- Ptprs: (TS28, knock-in reporter) PMID:24194600
- Pts: (TS28, knock-in reporter) PMID:24194600
- R3hcc1l: (TS28, knock-in reporter) PMID:24194600
- Rab23: (TS28, knock-in reporter) PMID:24194600
- Rab24: (TS28, knock-in reporter) PMID:24194600
- Rab36: (TS28, knock-in reporter) PMID:24194600
- Rab3gap2: (TS28, knock-in reporter) PMID:24194600
- Rab3ip: (TS28, knock-in reporter) PMID:24194600
- Rab40c: (TS28, knock-in reporter) PMID:24194600
- Rab43: (TS28, knock-in reporter) PMID:24194600
- Rab4a: (TS28, knock-in reporter) PMID:24194600
- Rab5a: (TS28, knock-in reporter) PMID:24194600
- Rabac1 (Rab acceptor 1 (prenylated)): (TS28, knock-in reporter) PMID:24194600
- Rad1: (TS28, knock-in reporter) PMID:24194600
- Ramp1: (TS28, knock-in reporter) PMID:24194600
- Rap2b: (TS28, knock-in reporter) PMID:24194600
- Rapgef1 (Rap guanine nucleotide exchange factor (GEF) 1): (TS28, knock-in reporter) PMID:24194600
- Rasa1: (TS28, knock-in reporter) PMID:24194600
- Rasa3 (RAS p21 protein activator 3): (TS28, knock-in reporter) PMID:24194600
- Rbl2: (TS28, knock-in reporter) PMID:24194600
- Rbm4b (RNA binding motif protein 4B): (TS28, knock-in reporter) PMID:24194600
- Rbms1: (TS28, knock-in reporter) PMID:24194600
- Rcc2: (TS28, knock-in reporter) PMID:24194600
- Rccd1: (TS28, knock-in reporter) PMID:24194600
- Rdx: (TS28, knock-in reporter) PMID:24194600
- Rer1: (TS28, knock-in reporter) PMID:24194600
- Rev3l: (TS28, knock-in reporter) PMID:24194600
- Rexo2: (TS28, knock-in reporter) PMID:24194600
- Rexo4: (TS28, knock-in reporter) PMID:24194600
- Rft1: (TS28, knock-in reporter) PMID:24194600
- Rfx7: (TS28, knock-in reporter) PMID:24194600
- Rgp1: (TS28, knock-in reporter) PMID:24194600
- Rgs5: (TS28, knock-in reporter) PMID:24194600
- Rhbdf1: (TS28, knock-in reporter) PMID:24194600
- Ric8a: (TS28, knock-in reporter) PMID:24194600
- Ric8b: (TS28, knock-in reporter) PMID:24194600
- Rilpl2: (TS28, knock-in reporter) PMID:24194600
- Rin3: (TS28, knock-in reporter) PMID:24194600
- Rnaset2b: (TS28, knock-in reporter) PMID:24194600
- Rnd3: (TS28, knock-in reporter) PMID:24194600
- Rnf10 (ring finger protein 10): (TS28, knock-in reporter) PMID:24194600
- Rnf121: (TS28, knock-in reporter) PMID:24194600
- Rnf13: (TS28, knock-in reporter) PMID:24194600
- Rnf186: (TS28, knock-in reporter) PMID:24194600
- Rnf25: (TS28, knock-in reporter) PMID:24194600
- Rnmt: (TS28, knock-in reporter) PMID:24194600
- Rpl7l1: (TS28, knock-in reporter) PMID:24194600
- Rptor: (TS28, knock-in reporter) PMID:24194600
- Rrp8: (TS28, knock-in reporter) PMID:24194600
- Rtn4ip1: (TS28, knock-in reporter) PMID:24194600
- Rtraf: (TS28, knock-in reporter) PMID:24194600
- Ryr2: (TS28, knock-in reporter) PMID:24194600
- Sars1: (TS28, knock-in reporter) PMID:24194600
- Sart1: (TS28, knock-in reporter) PMID:24194600
- Satb1: (TS28, knock-in reporter) PMID:24194600
- Sbno1: (TS28, knock-in reporter) PMID:24194600
- Scamp5: (TS28, knock-in reporter) PMID:24194600
- Scarb1: (TS28, knock-in reporter) PMID:24194600
- Sdc4: (TS28, knock-in reporter) PMID:24194600
- Sdha: (TS28, knock-in reporter) PMID:24194600
- Sdhc: (TS28, knock-in reporter) PMID:24194600
- Sec63: (TS28, knock-in reporter) PMID:24194600
- Sema3f: (TS28, knock-in reporter) PMID:24194600
- Serf2: (TS28, knock-in reporter) PMID:24194600
- Sesn1: (TS28, knock-in reporter) PMID:24194600
- Setd6: (TS28, knock-in reporter) PMID:24194600
- Sfxn1 (sideroflexin 1): (TS28, knock-in reporter) PMID:24194600
- Sfxn5: (TS28, knock-in reporter) PMID:24194600
- Sgta (small glutamine-rich tetratricopeptide repeat (TPR)-containing, alpha): (TS28, knock-in reporter) PMID:24194600
- Sipa1l1: (TS28, knock-in reporter) PMID:24194600
- Ska2: (TS28, knock-in reporter) PMID:24194600
- Slc35d1: (TS28, knock-in reporter) PMID:24194600
- Slc35e2: (TS28, knock-in reporter) PMID:24194600
- Slc35h1: (TS28, knock-in reporter) PMID:24194600
- Slc43a3: (TS28, knock-in reporter) PMID:24194600
- Slc46a3: (TS28, knock-in reporter) PMID:24194600
- Slc50a1: (TS28, knock-in reporter) PMID:24194600
- Slc75a1: (TS28, knock-in reporter) PMID:24194600
- Slc7a2: (TS28, knock-in reporter) PMID:24194600
- Slc9d1: (TS28, knock-in reporter) PMID:24194600
- Smurf1: (TS28, knock-in reporter) PMID:24194600
- Smurf2: (TS28, knock-in reporter) PMID:24194600
- Snapc1: (TS28, knock-in reporter) PMID:24194600
- Snapin: (TS28, knock-in reporter) PMID:24194600
- Snrnp200: (TS28, knock-in reporter) PMID:24194600
- Snx18: (TS28, knock-in reporter) PMID:24194600
- Snx3: (TS28, knock-in reporter) PMID:24194600
- Sorbs2: (TS28, knock-in reporter) PMID:24194600
- Sorl1: (TS28, knock-in reporter) PMID:24194600
- Sort1: (TS28, knock-in reporter) PMID:24194600
- Sox11: (TS15, RNA in situ) PMID:9337129; (TS13, RNA in situ) PMID:9337129
- Sox18: (TS12, RNA in situ) PMID:10742113
- Spata24: (TS28, knock-in reporter) PMID:24194600
- Spin1: (TS28, knock-in reporter) PMID:24194600
- Srd5a3: (TS28, knock-in reporter) PMID:24194600
- Srp9: (TS28, knock-in reporter) PMID:24194600
- Srprb: (TS28, knock-in reporter) PMID:24194600
- Stambp: (TS28, knock-in reporter) PMID:24194600
- Stard10: (TS28, knock-in reporter) PMID:24194600
- Steap2: (TS28, knock-in reporter) PMID:24194600
- Stim2: (TS28, knock-in reporter) PMID:24194600
- Stk38 (serine/threonine kinase 38): (TS28, knock-in reporter) PMID:24194600
- Stox2: (TS28, knock-in reporter) PMID:24194600
- Strn3 (striatin, calmodulin binding protein 3): (TS28, knock-in reporter) PMID:24194600
- Strn4: (TS28, knock-in reporter) PMID:24194600
- Stx16: (TS28, knock-in reporter) PMID:24194600
- Stx18: (TS28, knock-in reporter) PMID:24194600
- Stx2: (TS28, knock-in reporter) PMID:24194600
- Stxbp1: (TS28, knock-in reporter) PMID:24194600
- Sun2: (TS28, knock-in reporter) PMID:24194600
- Synrg: (TS28, knock-in reporter) PMID:24194600
- Tada1: (TS28, knock-in reporter) PMID:24194600
- Tagln: (TS15, RNA in situ) PMID:12093914
- Tatdn2: (TS28, knock-in reporter) PMID:24194600
- Tbck: (TS28, knock-in reporter) PMID:24194600
- Tcaim: (TS28, knock-in reporter) PMID:24194600
- Tek: (TS13, RNA in situ) PMID:7647376
- Tent4a: (TS28, knock-in reporter) PMID:24194600
- Tex2: (TS28, knock-in reporter) PMID:24194600
- Tfeb: (TS28, knock-in reporter) PMID:24194600
- Tgfb3: (TS28, knock-in reporter) PMID:24194600
- Thra: (TS28, knock-in reporter) PMID:24194600
- Thsd1 (thrombospondin, type I, domain 1): (TS28, knock-in reporter) PMID:24194600
- Tie1: (TS13, RNA in situ) PMID:7647376
- Timm22: (TS28, knock-in reporter) PMID:24194600
- Timp3: (TS28, knock-in reporter) PMID:24194600
- Tiprl: (TS28, knock-in reporter) PMID:24194600
- Tlcd5: (TS28, knock-in reporter) PMID:24194600
- Tlk1: (TS28, knock-in reporter) PMID:24194600
- Tmco6 (transmembrane and coiled-coil domains 6): (TS28, knock-in reporter) PMID:24194600
- Tmem129: (TS28, knock-in reporter) PMID:24194600
- Tmem14a: (TS28, knock-in reporter) PMID:24194600
- Tmem161b: (TS28, knock-in reporter) PMID:24194600
- Tmem181a: (TS28, knock-in reporter) PMID:24194600
- Tmem222: (TS28, knock-in reporter) PMID:24194600
- Tmem51 (transmembrane protein 51): (TS28, knock-in reporter) PMID:24194600
- Tmod2: (TS28, knock-in reporter) PMID:24194600
- Tmx2: (TS28, knock-in reporter) PMID:24194600
- Tnfrsf1a: (TS28, knock-in reporter) PMID:24194600
- Tnip1: (TS28, knock-in reporter) PMID:24194600
- Tnks2: (TS28, knock-in reporter) PMID:24194600
- Tnxb: (TS28, knock-in reporter) PMID:24194600
- Toe1: (TS28, knock-in reporter) PMID:24194600
- Tomm6: (TS28, knock-in reporter) PMID:24194600
- Top3a: (TS28, knock-in reporter) PMID:24194600
- Tor1aip1: (TS28, knock-in reporter) PMID:24194600
- Tox4: (TS28, knock-in reporter) PMID:24194600
- Tpcn1: (TS28, knock-in reporter) PMID:24194600
- Tpcn2: (TS28, knock-in reporter) PMID:24194600
- Tppp: (TS28, knock-in reporter) PMID:24194600
- Trib2: (TS28, knock-in reporter) PMID:24194600
- Trim3: (TS28, knock-in reporter) PMID:24194600
- Trim39: (TS28, knock-in reporter) PMID:24194600
- Trp53: (TS28, knock-in reporter) PMID:24194600
- Trpm7: (TS28, knock-in reporter) PMID:24194600
- Tspan11: (TS28, knock-in reporter) PMID:24194600
- Tubb6: (TS28, knock-in reporter) PMID:24194600
- Tulp3: (TS28, knock-in reporter) PMID:24194600
- Txnip: (TS28, knock-in reporter) PMID:24194600
- Tyw1: (TS28, knock-in reporter) PMID:24194600
- Ube2b: (TS28, knock-in reporter) PMID:24194600
- Ube2m: (TS28, knock-in reporter) PMID:24194600
- Usp14 (ubiquitin specific peptidase 14): (TS28, knock-in reporter) PMID:24194600
- Usp2: (TS28, knock-in reporter) PMID:24194600
- Usp22: (TS28, knock-in reporter) PMID:24194600
- Usp3: (TS28, knock-in reporter) PMID:24194600
- Usp38: (TS28, knock-in reporter) PMID:24194600
- Vamp8: (TS28, knock-in reporter) PMID:24194600
- Vegfb: (TS28, knock-in reporter) PMID:24194600
- Vezf1 (vascular endothelial zinc finger 1): (TS21, RNA in situ) PMID:9986727
- Vezt: (TS28, knock-in reporter) PMID:24194600
- Vopp1: (TS28, knock-in reporter) PMID:24194600
- Vps9d1: (TS28, knock-in reporter) PMID:24194600
- Wbp1l: (TS28, knock-in reporter) PMID:24194600
- Wdr12: (TS28, knock-in reporter) PMID:24194600
- Wdr24: (TS28, knock-in reporter) PMID:24194600
- Whamm: (TS28, knock-in reporter) PMID:24194600
- Xpnpep3: (TS28, knock-in reporter) PMID:24194600
- Ylpm1: (TS28, knock-in reporter) PMID:24194600
- Yod1: (TS28, knock-in reporter) PMID:24194600
- Zbtb4: (TS28, knock-in reporter) PMID:24194600
- Zbtb43: (TS28, knock-in reporter) PMID:24194600
- Zbtb5: (TS28, knock-in reporter) PMID:24194600
- Zdhhc24: (TS28, knock-in reporter) PMID:24194600
- Zfp207: (TS28, knock-in reporter) PMID:24194600
- Zfp346: (TS28, knock-in reporter) PMID:24194600
- Zfp420: (TS28, knock-in reporter) PMID:24194600
- Zfp60 (zinc finger protein 60): (TS28, knock-in reporter) PMID:24194600
- Zfp871: (TS28, knock-in reporter) PMID:24194600
- Zfyve21: (TS28, knock-in reporter) PMID:24194600

Identifier: EMAPA:35905
Parent terms: part of cardiovascular system
Child terms with annotated genes: arterial system (1535); venous system (202); vascular element (2202); vasculature (40)
